Organism: Canis lupus familiaris
Source: Gene Ontology annotations
Aspect: molecular function
Evidence codes: IBA biological aspect of ancestor

Genes annotated directly (2):
- SMARCA5 (SWI/SNF related, matrix associated, actin dependent regulator of chromatin, subfamily a, member 5): enables, IBA
- SMARCAD1 (SWI/SNF-related, matrix-associated actin-dependent regulator of chromatin, subfamily a, containing DEAD/H box 1): enables, IBA

GO term: nucleosome array spacer activity
A histone octamer slider activity that spaces nucleosomes along chromosomal DNA. This activity is involved in assembling chromatin in uniform nucleosome arrays to regulate transcription by RNA polymerases I, II, and III, as well as DNA replication, recombination and repair.
Identifier: GO:0140750
Synonyms: nucleosome array spacing activity
Parent terms: is a histone octamer slider activity
